# chloride:monoatomic cation symporter activity

Organism: Homo sapiens
Source: Gene Ontology annotations
Aspect: molecular function
Evidence codes: IDA direct assay; IEA electronic annotation; TAS traceable author statement

Enables the transfer of a solute or solutes from one side of a membrane to the other according to the reaction: cation(out) + Cl-(out) = cation(in) + Cl-(in).

Genes annotated directly (2):
- SLC12A2 (solute carrier family 12 member 2): enables, IDA (occurs in plasma membrane; has target start location external side of plasma membrane; has target end location cytoplasmic side of plasma membrane) PMID:7629105; IEA
- SLC12A9 (solute carrier family 12 member 9): enables, TAS PMID:10871601; IEA

Genes annotated directly: enables, IEA (7):
- SLC12A1 (solute carrier family 12 member 1)
- SLC12A3 (solute carrier family 12 member 3)
- SLC12A4 (solute carrier family 12 member 4)
- SLC12A5 (solute carrier family 12 member 5)
- SLC12A6 (solute carrier family 12 member 6)
- SLC12A7 (solute carrier family 12 member 7)
- SLC12A8 (solute carrier family 12 member 8)

Further genes annotated to more specific terms (12):
- SLC18A1 (solute carrier family 18 member A1)
- SLC18A2 (solute carrier family 18 member A2)
- SLC22A1 (solute carrier family 22 member 1)
- SLC6A1 (solute carrier family 6 member 1)
- SLC6A11 (solute carrier family 6 member 11)
- SLC6A12 (solute carrier family 6 member 12)
- SLC6A13 (solute carrier family 6 member 13)
- SLC6A2 (solute carrier family 6 member 2)
- SLC6A3 (solute carrier family 6 member 3)
- SLC6A4 (solute carrier family 6 member 4)
- SLC6A6 (solute carrier family 6 member 6)
- SLC6A8 (solute carrier family 6 member 8)

Identifier: GO:0015377
Parent terms: is a chloride transmembrane transporter activity; is a monoatomic anion:monoatomic cation symporter activity
Child terms with annotated genes: sodium:chloride symporter activity (15); potassium:chloride symporter activity (9)
